microRNA set: FTO Obesity Variant Mechanism
Species: Homo sapiens
Database: miEAA, miRPathDB WikiPathways mature

microRNAs (2):
hsa-miR-101-3p, hsa-miR-3692-3p
